# Cancer of Urinary Tract

Organism: Homo sapiens
Source: DisGeNET, curated associations
Class: Neoplastic Process

Associated genes (8):
- TP53 (tumor protein p53): score 0.33; CTD; 1 papers
- ATR (ATR checkpoint kinase): score 0.30; CTD; 1 papers
- CCND1 (cyclin D1): score 0.30; CTD; 1 papers
- FHIT (fragile histidine triad diadenosine triphosphatase): score 0.30; CTD; 1 papers
- OGG1 (8-oxoguanine DNA glycosylase): score 0.30; CTD; 1 papers
- SULT1A1 (sulfotransferase family 1A member 1): score 0.30; CTD; 1 papers
- VEGFA (vascular endothelial growth factor A): score 0.30; CTD; 1 papers
- WWOX (WW domain containing oxidoreductase): score 0.30; CTD; 1 papers

UMLS: C0751571
